Organism: Mus musculus
Source: NCI-Nature Pathway Interaction Database, Enrichment Map gene sets
Note: members projected from human orthologs

Genes (30):
Blk, Ccm2, Dusp1, Dusp10, Dusp16, Dusp8, Fgr, Fyn, Hck, Lck, Lyn, Map2k3, Map2k4, Map2k6, Map3k12, Map3k3, Mapk11, Mapk14, Pak1, Pak2, Pak3, Prkg1, Rac1, Rala, Ralb,
Ripk1, Src, Tab1, Traf6, Yes1

Pathway: Regulation of p38-alpha and p38-beta
